Gene list: Poliomyelitis
Species: Homo sapiens
Database: Enrichr library Rare Diseases GeneRIF ARCHS4 Predictions
Set type: genes associated with a disease
Resource: https://www.ncbi.nlm.nih.gov/gene/about-generif

Genes (200):
NACC1, NFE2L1, MYO1C, MCL1, CHST15, IQGAP1, PKM, MVP, FBRS, CAPNS1, APH1A, LRP10, AKT1S1, TRIP10, ANAPC2, HELZ2, ELL, GATAD2A, CALR, RAB1B, FURIN, PPP1R18, DIAPH1, RAB35, GAK,
MYH9, PATL1, LRRC59, TPD52L2, CMTR1, CHMP4B, NCF2, TNIP1, RELB, HCK, ZDHHC5, ACTR2, MAP2K3, CARM1, SBNO2, SDF4, ARHGEF11, WDR81, SQOR, RAB5C, TNFAIP2, ARAP1, SART1, ARHGEF2, TAOK2,
ANKRD52, FAM120A, MGAT1, ZYX, XPO6, SMG5, CLPTM1, EHD1, NOP9, TAP1, SEC61A1, UNC93B1, CAPN1, RAPGEF1, PTBP1, SH3BP1, TFE3, NFKB2, MAN2B1, ATXN7L3, LAMP1, RIPK1, TLN1, PTPN1, PICALM,
FLII, TLR2, LASP1, NUCB1, TGFB1, PPP6R1, ACTN4, ACTN1, HDLBP, SMARCD2, HNRNPUL1, NDST1, AP5B1, GCN1, SEC16A, RAD23B, EFHD2, CERS2, PCNX3, OGFRL1, PBX2, CCDC71, CANT1, IL13RA1, RPS6KA1,
GANAB, ABCC1, MSN, SH3BP5L, TMEM127, TRAPPC10, GRN, PLEKHM2, HLA-A, SZRD1, NFKB1, RXRA, GNAI2, STK40, PLCB3, SLC16A3, SEPTIN9, RPS6KA4, PRRC2A, NIBAN2, U2AF2, PIM3, TMEM63B, MYO9B, MBD2,
AGPAT3, UBE2Z, MINK1, WDR1, SP1, VASP, MAPKAPK2, CEBPB, TGOLN2, SRXN1, PXN, PPP1R9B, KDM5C, RNF19B, TRIM25, EHBP1L1, ANXA11, ERF, ZNF710, SUPT6H, EIF4G1, PRKCD, KHNYN, SLC4A2, CHPF2,
STAT6, TMBIM1, CLUH, SQSTM1, ELF4, P4HB, OGFR, NADK, ERGIC1, EIF3B, B4GALT5, SRC, MARK2, PACSIN2, CTSZ, BLTP2, FOSL2, LITAF, SLC39A7, ABCD1, BAG6, PNPLA6, ZC3H12A, FLNA, PI4K2B,
ADAR, SURF4, PIEZO1, EHD4, SCAF1, UPF1, KDM2A, INPPL1, GRINA, GNB2, HNRNPL, CENPB, MOGS, MGAT4B, ISY1-RAB43, TNFRSF1A, TBC1D2B, PHRF1, BCL3, TRIP12, CSK, DNM2, ACSL1, IGF2R, IRAK1
